Organism: Homo sapiens
Source: Enrichr library Jensen TISSUES
Set type: genes or proteins expressed in a tissue or cell type
Resource: http://tissues.jensenlab.org/

Genes (36):
- CDS1 (CDP-diacylglycerol synthase 1)
- PIGK (phosphatidylinositol glycan anchor biosynthesis class K)
- TEX35 (testis expressed 35)
- FYTTD1 (forty-two-three domain containing 1)
- GOLPH3 (golgi phosphoprotein 3)
- POLR2L (RNA polymerase II, I and III subunit L)
- POLI (DNA polymerase iota)
- ISCA2 (iron-sulfur cluster assembly 2)
- SRM (spermidine synthase)
- ISYNA1 (inositol-3-phosphate synthase 1)
- TENT2 (terminal nucleotidyltransferase 2)
- NOP58 (NOP58 ribonucleoprotein)
- PEX11A (peroxisomal biogenesis factor 11 alpha)
- TF (transferrin)
- GNPNAT1 (glucosamine-phosphate N-acetyltransferase 1)
- PEX2 (peroxisomal biogenesis factor 2)
- RAB11A (RAB11A, member RAS oncogene family)
- TRS-TGA2
- GAPDH (glyceraldehyde-3-phosphate dehydrogenase)
- TKTL2 (transketolase like 2)
- CDS2 (CDP-diacylglycerol synthase 2)
- POLR2I (RNA polymerase II subunit I)
- GALE (UDP-galactose-4-epimerase)
- CHN2 (chimerin 2)
- TUT1 (terminal uridylyl transferase 1, U6 snRNA-specific)
- EXOSC9 (exosome component 9)
- SLC19A2 (solute carrier family 19 member 2)
- GMPR (guanosine monophosphate reductase)
- UGGT1 (UDP-glucose glycoprotein glucosyltransferase 1)
- LSM12 (LSM12 homolog)
- PIGU (phosphatidylinositol glycan anchor biosynthesis class U)
- NTSR1 (neurotensin receptor 1)
- MDH1 (malate dehydrogenase 1)
- TTC29 (tetratricopeptide repeat domain 29)
- U2AF1 (U2 small nuclear RNA auxiliary factor 1)
- SMARCA1 (SNF2 related chromatin remodeling ATPase 1)

Gene set: Bloodstream_form
